response to tumor cell
Drosophila melanogaster, Gene Ontology annotations

Any process that results in a change in state or activity of a cell or an organism (in terms of movement, secretion, enzyme production, gene expression, etc.) as a result of a stimulus from a tumor cell.

Identifier: GO:0002347
Parent terms: is a response to biotic stimulus
Aspect: biological process
Evidence codes: IMP mutant phenotype

Genes annotated directly (5):
- egr (eiger): involved in, IMP PMID:24582964
- Myd88 (Myd88): involved in, IMP PMID:24582964
- Pvr (PDGF- and VEGF-receptor related): involved in, IMP PMID:24582964
- spz (spatzle): involved in, IMP PMID:24582964
- Tl (Toll): involved in, IMP PMID:24582964
